U12 snRNA binding
Gallus gallus, Gene Ontology annotations

Binding to a U12 small nuclear RNA (U12 snRNA).

Identifier: GO:0030626
Parent terms: is a snRNA binding
Aspect: molecular function
Evidence codes: IBA biological aspect of ancestor

Genes annotated directly (2):
- RBM41 (RNA binding motif protein 41): enables, IBA
- RNPC3 (RNA binding region (RNP1, RRM) containing 3): enables, IBA
